# Parvulins (PIN)

Organism: Homo sapiens
Source: HGNC gene groups

References: PMID:30314361.

Members (2):
- PIN1 (peptidylprolyl cis/trans isomerase, NIMA-interacting 1)
- PIN4 (peptidylprolyl cis/trans isomerase, NIMA-interacting 4)

Identifier: HGNC group 920
Parent terms: subgroup of Peptidylprolyl isomerases
